Transcription factor: nhr-86 (Nuclear hormone receptor family member nhr-86) (part 3 of 3)
Species: Caenorhabditis elegans
Database: TF2DNA, genes with a predicted binding site upstream

Predicted targets, continued:
smi-1, smk-1, smoc-1, smr-1, smrn-1, sms-1, sms-5, smz-1, sna-1, snap-29, snb-1, snb-2, snf-2, snf-5, snf-9, snfc-5, sng-1, snpc-1.2, snpc-3.4, snr-5, snr-6, snrp-40.2, snt-2, snu-66, snx-17,
snx-27, soap-1, sod-2, sod-5, sol-1, sor-3, sox-2, spds-1, spe-21, spe-38, spe-40, spe-41, spe-42, spe-43, spe-45, spe-46, spe-54, spe-58, spe-6, spex-2, spex-3, spg-20, spia-1, spig-10, spig-11,
spig-12, spig-13, spig-14, spig-16, spin-1, spin-2, spin-3, spo-11, spp-1, spp-11, spp-12, spp-13, spp-15, spp-17, spp-19, spp-2, spp-21, spp-23, spp-25, spp-3, spp-6, sprp-4, sprr-1, spsb-1, spsp-1,
spt-5, sptl-1, sqd-1, sqr-1, sqst-1, sqst-3, sqst-4, sqt-3, sqv-4, sqv-6, sra-10, sra-14, sra-17, sra-22, sra-32, sra-36, sra-4, srab-14, srab-18, srab-21, srab-22, srab-25, srab-3, srap-1, srb-11,
srb-17, srb-2, srb-6, srb-8, srb-9, srbc-1, srbc-11, srbc-14, srbc-15, srbc-19, srbc-27, srbc-29, srbc-30, srbc-33, srbc-36, srbc-41, srbc-44, srbc-54, srbc-55, srbc-56, srbc-57, srbc-58, srbc-67, srbc-75, srbc-79,
srbc-82, srbc-83, src-2, srd-1, srd-12, srd-16, srd-17, srd-18, srd-19, srd-21, srd-25, srd-26, srd-30, srd-4, srd-42, srd-44, srd-47, srd-54, srd-58, srd-59, srd-61, srd-63, srd-65, srd-68, srd-74,
srd-75, srdh-1, sre-12, sre-19, sre-22, sre-23, sre-26, sre-3, sre-37, sre-39, sre-41, sre-44, sre-45, sre-47, sre-50, sre-51, sre-53, sre-56, sre-6, sre-7, sre-9, srf-3, srg-10, srg-14, srg-20,
srg-24, srg-29, srg-31, srg-32, srg-33, srg-38, srg-39, srg-47, srg-53, srg-54, srg-56, srg-59, srg-60, srg-64, srg-65, srg-66, srg-67, srg-69, srgp-1, srh-105, srh-112, srh-113, srh-119, srh-125, srh-127,
srh-132, srh-133, srh-135, srh-137, srh-139, srh-142, srh-145, srh-149, srh-154, srh-165, srh-166, srh-167, srh-17, srh-170, srh-172, srh-173, srh-174, srh-18, srh-187, srh-2, srh-20, srh-207, srh-208, srh-209, srh-213,
srh-216, srh-218, srh-222, srh-223, srh-228, srh-235, srh-245, srh-248, srh-25, srh-250, srh-255, srh-257, srh-268, srh-269, srh-270, srh-271, srh-276, srh-278, srh-279, srh-28, srh-281, srh-282, srh-283, srh-284, srh-291,
srh-292, srh-3, srh-30, srh-301, srh-303, srh-38, srh-40, srh-47, srh-48, srh-49, srh-5, srh-50, srh-51, srh-55, srh-56, srh-59, srh-60, srh-61, srh-69, srh-7, srh-72, srh-76, srh-78, srh-8, srh-82,
srh-83, srh-87, srh-92, srh-99, sri-13, sri-14, sri-15, sri-19, sri-20, sri-24, sri-30, sri-31, sri-36, sri-37, sri-38, sri-40, sri-45, sri-48, sri-5, sri-53, sri-69, sri-74, sri-78, srj-1, srj-10,
srj-14, srj-16, srj-19, srj-20, srj-27, srj-33, srj-4, srj-50, srj-54, srlf-11, srlf-13, srlf-26, srlf-27, srlf-3, srlf-30, srlf-31, srlf-32, srlf-33, srlf-35, srm-1, srm-2, srm-6, srp-3, srp-7, srpa-72,
srr-1, srr-4, srr-7, srrt-1, srsx-1, srsx-10, srsx-13, srsx-16, srsx-2, srsx-24, srsx-27, srsx-28, srsx-3, srsx-30, srsx-36, srsx-37, srsx-38, srsx-39, srsx-40, srsx-6, srsx-8, srsx-9, srsy-1, srt-13, srt-14,
srt-16, srt-19, srt-23, srt-25, srt-26, srt-29, srt-3, srt-30, srt-31, srt-35, srt-38, srt-39, srt-4, srt-43, srt-48, srt-49, srt-5, srt-52, srt-54, srt-56, srt-59, srt-61, srt-63, srt-64, srt-65,
srt-68, srt-73, srt-8, srt-9, srtx-1, sru-12, sru-15, sru-16, sru-19, sru-29, sru-3, sru-35, sru-37, sru-38, sru-47, sru-48, sru-6, srv-1, srv-11, srv-21, srv-26, srv-27, srv-34, srv-4, srv-6,
srv-7, srw-1, srw-10, srw-100, srw-101, srw-102, srw-103, srw-115, srw-117, srw-12, srw-121, srw-124, srw-13, srw-136, srw-139, srw-14, srw-141, srw-142, srw-143, srw-144, srw-15, srw-16, srw-2, srw-26, srw-32,
srw-36, srw-39, srw-4, srw-43, srw-51, srw-53, srw-56, srw-57, srw-6, srw-60, srw-61, srw-68, srw-69, srw-7, srw-71, srw-73, srw-75, srw-76, srw-82, srw-83, srw-84, srw-85, srw-9, srw-91, srw-94,
srw-95, srw-99, srx-10, srx-104, srx-110, srx-111, srx-113, srx-116, srx-119, srx-121, srx-122, srx-125, srx-128, srx-133, srx-134, srx-136, srx-137, srx-18, srx-2, srx-20, srx-21, srx-22, srx-23, srx-24, srx-26,
srx-29, srx-33, srx-42, srx-43, srx-48, srx-50, srx-56, srx-58, srx-6, srx-60, srx-62, srx-7, srx-73, srx-88, srx-89, srx-9, srx-90, srx-96, srx-97, srxa-11, srxa-12, srxa-13, srxa-14, srxa-18, srxa-19,
srxa-4, srxa-7, srz-1, srz-100, srz-101, srz-102, srz-103, srz-15, srz-20, srz-23, srz-3, srz-32, srz-37, srz-4, srz-42, srz-5, srz-56, srz-60, srz-64, srz-67, srz-70, srz-74, srz-82, srz-85, srz-95,
ssp-10, ssp-28, ssp-31, ssp-32, sss-2, ssu-1, sta-2, stg-2, sth-1, stha-3, stn-1, sto-2, sto-3, str-103, str-106, str-108, str-111, str-118, str-119, str-12, str-122, str-124, str-129, str-130, str-134,
str-135, str-138, str-139, str-146, str-148, str-149, str-15, str-150, str-154, str-158, str-16, str-160, str-163, str-169, str-173, str-174, str-177, str-18, str-180, str-185, str-187, str-188, str-20, str-200, str-205,
str-206, str-214, str-217, str-227, str-231, str-240, str-243, str-244, str-246, str-253, str-254, str-255, str-256, str-260, str-261, str-264, str-267, str-3, str-30, str-31, str-33, str-4, str-41, str-44, str-45,
str-46, str-55, str-63, str-64, str-73, str-74, str-77, str-8, str-81, str-85, str-87, str-90, str-94, str-97, str-99, strm-1, stt-3, suca-1, such-1, suex-1, sul-1, sul-2, sulp-1, sulp-8, sup-18,
sup-26, sup-36, sup-46, sup-9, sur-2, sur-5, sur-6, sut-2, svh-1, swah-1, swip-10, sws-1, swsn-1, swsn-2.2, swsn-4, swt-6, syd-1, syd-2, syd-9, syf-1, sym-4, symk-1, syx-17, syx-4, syx-5,
syx-6, syx-7, szy-4, T01C3.11, T01C4.8, T01C8.2, T01D3.3, T01E8.1, T01G1.4, T01G5.6, T01G5.8, T01G6.1, T01G6.10, T02B11.6, T02C1.2, T02D1.8, T02G5.14, T02G5.3, T02G6.11, T02G6.6, T02H6.3, T02H6.5, T02H6.9, T03E6.9, T03F1.12,
T03F6.9, T03F7.6, T03G11.9, T04A11.1, T04A11.2, T04A11.4, T04A11.5, T04A6.3, T04A6.5, T04A8.13, T04A8.8, T04B2.7, T04B8.1, T04C12.7, T04C12.8, T04C9.2, T04C9.3, T04D3.1, T04D3.8, T04F3.5, T04F8.2, T04H1.5, T05A12.6, T05A7.11, T05A7.3,
T05A7.7, T05A8.2, T05B4.13, T05B4.4, T05B4.9, T05B9.1, T05C1.1, T05C12.8, T05E12.6, T05F1.13, T05F1.2, T05F1.4, T05F1.7, T05F1.8, T05H10.8, T05H4.11, T06C10.3, T06C12.11, T06C12.9, T06D4.2, T06D8.10, T06F4.1, T06F4.3, T06H11.5, T07A9.14,
T07C4.12, T07D1.5, T07D3.2, T07D3.4, T07D4.2, T07F10.3, T07F12.2, T07H3.7, T08B1.1, T08B2.12, T08B2.3, T08D10.4, T08D2.5, T08D2.6, T08G11.2, T08G3.6, T08G3.7, T08G5.8, T09A5.15, T09A5.4, T09B4.5, T09B4.8, T09B9.3, T09B9.4, T09D3.8,
T09E11.12, T09E11.9, T09E8.4, T09F3.2, T09F3.4, T10B10.4, T10B10.8, T10B11.5, T10B11.6, T10B5.3, T10B5.4, T10C6.2, T10D4.15, T10D4.7, T10E9.6, T10G3.3, T11B7.1, T11B7.5, T11F8.2, T11F8.4, T11F8.5, T11F9.10, T11F9.13, T12A2.5, T12A7.10,
T12A7.2, T12A7.7, T12B3.2, T12B5.14, T12B5.15, T12C9.7, T12D8.9, T12G3.2, T13B5.9, T13C2.7, T13C5.10, T13C5.2, T13C5.6, T13C5.7, T13F2.4, T13F3.4, T13F3.9, T13G4.1, T13G4.5, T13G4.7, T13H5.1, T14A8.2, T14B4.8, T14G12.11, T14G8.4,
T15B7.10, T15B7.17, T15B7.8, T15D6.8, T16A1.4, T16A9.5, T16D1.1, T16G1.2, T16G1.5, T16H12.1, T16H12.2, T16H12.3, T16H12.9, T17A3.12, T19A5.3, T19A6.1, T19B4.5, T19C3.2, T19C3.3, T19C3.6, T19C4.1, T19C4.24, T19C4.5, T19D12.10, T19D12.2,
T19D12.5, T19D2.3, T19D7.5, T19E7.6, T19H12.12, T19H12.2, T19H12.3, T19H12.6, T19H5.7, T20B3.1, T20D3.11, T20D3.6, T20D4.15, T20D4.16, T20D4.17, T20D4.8, T20D4.9, T20F10.2, T20F10.5, T20F5.6, T20F5.7, T20F7.1, T20F7.3, T21C9.11, T21C9.6,
T21E12.5, T21E3.2, T21E8.6, T21H3.1, T22B2.1, T22B3.3, T22C1.6, T22C1.8, T22C1.9, T22C8.1, T22D1.3, T22E5.6, T22F3.11, T22G5.1, T23B12.5, T23C6.4, T23D5.3, T23E1.2, T23E1.3, T23E7.6, T23F2.2, T23F2.3, T23F4.2, T23F6.3, T23G11.7,
T23H2.3, T24A6.17, T24A6.20, T24A6.7, T24B8.3, T24B8.4, T24B8.7, T24C12.1, T24C12.4, T24C4.5, T24D5.6, T24D8.6, T24E12.11, T24F1.7, T24H10.1, T24H10.4, T24H10.5, T25B2.1, T25B6.1, T25B6.4, T25B6.6, T25B9.2, T25B9.4, T25B9.6, T25D10.4,
T25E12.16, T25E4.2, T25F10.3, T25F10.4, T25G12.1, T25G12.13, T25G12.2, T25G3.1, T26C12.1, T26E3.10, T26E3.6, T26E4.10, T26E4.18, T26E4.2, T26E4.4, T26G10.1, T26H10.2, T26H8.4, T27A3.8, T27C10.8, T27E4.5, T27E7.3, T27E7.9, T27F6.1, T27F6.7,
T28A11.16, T28A11.17, T28A11.4, T28A8.3, T28A8.5, T28C6.10, T28C6.11, T28C6.5, T28D6.4, T28D6.5, T28D9.1, T28D9.11, T28F4.4, tab-1, taf-11.1, taf-11.2, taf-13, taf-4, taf-5, taf-7.2, taf-8, tag-120, tag-124, tag-151, tag-191,
tag-243, tag-267, tag-280, tag-281, tag-290, tag-293, tag-296, tag-307, tag-314, tag-335, tag-342, tag-68, tag-77, tag-89, tag-96, talp-3, tam-1, tatn-1, tba-2, tba-6, tba-7, tbb-4, tbc-17, tbc-19, tbc-2,
tbc-20, tbc-8, tbcb-1, tbck-1, tbh-1, tbx-31, tbx-32, tbx-33, tbx-36, tbx-39, tbx-43, tcer-1, tct-1, tdpo-1, teg-4, ten-1, tep-1, test-1, tex-2, tftc-5, tgn-38, tgt-1, tgt-2, thn-5, thn-6,
thoc-2, thoc-7, thum-1, tig-2, timp-1, tir-1, tkr-2, tmc-2, tmd-2, tmed-1, tmed-10, tmem-120, tmem-131, tmem-132, tmem-135, tmem-218, tni-1, tni-4, tns-1, tofu-4, toh-1, tom-1, tomm-70, top-2, tost-1,
tpan-1, tph-1, tpp-2, tpra-1, tps-2, tra-1, trap-2, trcs-1, tre-4, trf-1, trh-1, trm-1, trmt-10C.2, trp-1, trp-4, trpl-3, trpl-4, trpp-9, trr-1, trul-1, trx-2, trx-4, trxr-2, try-10, try-12,
try-13, try-5, try-6, try-9, tsct-1, tsct-2, tsn-1, tsp-17, tsp-18, tsp-2, tsp-4, tsp-7, tsp-8, ttbk-8.1, ttc-17, ttc-36, ttm-2, ttr-10, ttr-13, ttr-20, ttr-23, ttr-28, ttr-29, ttr-31, ttr-35,
ttr-38, ttr-43, ttr-45, ttr-46, ttr-5, ttr-56, ttr-7, ttr-8, ttr-9, ttx-1, tut-2, twf-2, twk-12, twk-13, twk-17, twk-20, twk-22, twk-28, twk-30, twk-32, twk-36, twk-37, twk-40, twk-43, twk-44,
twk-46, twk-6, twk-7, twnk-1, txdc-12.2, txdc-15, txdc-17, txl-1, txt-1, txt-3, txt-5, txt-7, tyr-1, tyr-5, uaf-2, uba-1, uba-5, ubc-14, ubc-20, ubc-25, ubc-8, ubr-5, ubxn-3, ucr-11, ucr-2.1,
uda-1, uev-3, ufbp-1, ufl-1, ufm-1, ugt-13, ugt-14, ugt-16, ugt-23, ugt-24, ugt-25, ugt-28, ugt-3, ugt-31, ugt-32, ugt-33, ugt-34, ugt-36, ugt-37, ugt-38, ugt-40, ugt-42, ugt-43, ugt-45, ugt-46,
ugt-5, ugt-50, ugt-51, ugt-54, ugt-57, ugt-58, ugt-6, ugt-61, ugt-62, ugt-63, ugt-67, ugt-8, ugt-9, ugtp-1, uig-1, ula-1, ule-2, ule-5, unc-103, unc-11, unc-122, unc-129, unc-13, unc-130, unc-14,
unc-2, unc-22, unc-24, unc-25, unc-27, unc-29, unc-37, unc-38, unc-39, unc-41, unc-42, unc-43, unc-44, unc-49, unc-52, unc-54, unc-55, unc-59, unc-70, unc-71, unc-73, unc-75, unc-8, unc-80, unc-82,
unc-84, unc-93, unc-95, unc-96, unc-97, unc-98, upp-1, usip-1, usp-14, usp-39, usp-4, usp-50, utp-14, utp-20, vab-10, vab-2, vab-23, vab-3, vab-8, vab-9, valv-1, vang-1, vem-1, ven-1, vep-1,
ver-4, vet-1, vet-2, vet-6, vgln-1, vha-10, vha-12, vha-16, vha-3, vhl-1, viln-1, viro-2, vit-1, vit-2, vit-4, vit-5, vit-6, vnut-1, vps-13A, vps-18, vps-32.1, vps-34, vps-39, vps-45, vps-51,
vps-8, vwa-8, W01A11.1, W01B11.1, W01B11.6, W01B6.3, W01C8.1, W01D2.6, W01F3.2, W01G7.4, W01H2.2, W02A2.8, W02A2.9, W02B12.1, W02B12.13, W02B8.1, W02D3.12, W02D7.5, W02D9.6, W02G9.10, W02H5.10, W02H5.12, W02H5.8, W03A5.1, W03A5.4,
W03B1.1, W03B1.5, W03D2.11, W03D2.9, W03F9.2, W03F9.9, W03G11.2, W03G9.5, W03G9.9, W04A8.2, W04A8.6, W04B5.1, W04C9.5, W04E12.4, W04E12.9, W04G3.10, W04G3.12, W04G3.13, W04G5.16, W04H10.1, W04H10.6, W05B10.6, W05B2.2, W05B5.1, W05E10.2,
W05F2.7, W05F2.8, W05H12.1, W05H5.1, W05H7.1, W06D11.3, W06G6.12, W06G6.15, W06G6.2, W06G6.9, W07B8.3, W07B8.4, W07E11.1, W07G4.5, W07G4.8, W08A12.2, W08A12.3, W08E12.5, W08E12.6, W08E12.7, W08E12.9, W08F4.11, W09C2.10, W09C2.8, W09C2.9,
W09C3.7, W09D10.5, W09D6.4, W09D6.5, W09G12.10, W09G12.8, W09G12.9, W09G3.1, W09G3.6, W10C4.1, W10C6.2, W10C8.4, W10C8.5, W10C8.6, W10D9.1, W10G11.1, W10G11.17, W10G11.4, wac-1.1, wago-1, wago-4, wbp-4, wdr-37, wdr-4, wdr-46,
wdr-5.3, wee-1.3, wht-1, wht-2, wht-5, wht-7, wht-8, wnk-1, wrk-1, wrt-1, wrt-2, wrt-4, wrt-8, wrt-9, wts-1, xbp-1, xbx-4, xol-1, xpd-1, xrn-1, xrn-2, xtr-1, xtr-2, xxxp-1, Y102A5C.27,
Y102E9.3, Y105C5A.10, Y105C5A.12, Y105C5A.17, Y105C5A.22, Y105C5A.24, Y105C5B.11, Y105C5B.3, Y105C5B.5, Y105E8A.1, Y105E8A.32, Y105E8B.6, Y105E8B.7, Y106G6D.1, Y106G6D.3, Y106G6E.4, Y106G6G.1, Y106G6H.16, Y108F1.1, Y110A2AL.5, Y110A2AL.6, Y110A7A.15, Y110A7A.7, Y111B2A.9, Y113G7A.16,
Y113G7A.22, Y113G7B.12, Y113G7B.28, Y116A8A.150, Y116A8C.19, Y116A8C.23, Y116A8C.24, Y116A8C.43, Y116F11B.2, Y119C1B.1, Y119C1B.10, Y119C1B.3, Y119D3B.21, Y12A6A.1, Y13C8A.2, Y13C8A.4, Y14H12A.2, Y17D7B.4, Y17D7C.1, Y17D7C.2, Y17G7B.19, Y17G7B.8, Y17G9A.4, Y17G9B.11, Y17G9B.4,
Y18D10A.11, Y18D10A.3, Y18D10A.4, Y19D10A.10, Y19D10A.4, Y19D10A.5, Y19D10A.6, Y19D10A.8, Y19D10B.4, Y1A5A.2, Y1B5A.1, Y20C6A.4, Y20F4.4, Y22D7AL.1, Y22D7AL.12, Y22D7AL.16, Y22D7AL.9, Y22D7AR.12, Y22D7AR.2, Y22D7AR.3, Y22D7AR.7, Y23H5B.2, Y23H5B.7, Y24D9A.7, Y25C1A.13,
Y26D4A.13, Y26D4A.17, Y26D4A.3, Y26E6A.2, Y27F2A.10, Y32B12A.4, Y32B12B.8, Y32B12C.1, Y32G9A.12, Y32G9A.2, Y32G9A.3, Y32G9A.5, Y34B4A.2, Y34F4.3, Y37A1A.3, Y37D8A.16, Y37D8A.4, Y37E11AL.5, Y37E11AM.2, Y37E3.19, Y37F4.6, Y37F4.8, Y37H2A.1, Y37H2A.12, Y37H2A.13,
Y38A10A.11, Y38C1AA.7, Y38C1AB.1, Y38C1AB.3, Y38C1AB.5, Y38C1AB.7, Y38C9B.3, Y38E10A.1, Y38E10A.22, Y38F2AR.13, Y38H6C.13, Y38H6C.24, Y38H6C.4, Y38H6C.8, Y38H8A.1, Y38H8A.2, Y38H8A.4, Y39A1A.10, Y39A1A.17, Y39A1A.18, Y39A1A.2, Y39A1A.20, Y39A1A.21, Y39A1A.27, Y39A3CL.7,
Y39A3CR.5, Y39B6A.10, Y39B6A.18, Y39B6A.25, Y39B6A.41, Y39B6A.42, Y39B6A.43, Y39B6A.7, Y39B6A.9, Y39D8A.1, Y39E4B.11, Y39E4B.5, Y39F10A.2, Y39F10C.2, Y39G10AL.1, Y39G10AR.16, Y39G8B.9, Y40B10A.9, Y40B10B.1, Y40B1B.7, Y40C7B.5, Y40H7A.11, Y41C4A.21, Y41D4B.15, Y41D4B.6,
Y41E3.18, Y41E3.19, Y41E3.8, Y41G9A.10, Y41G9A.5, Y42G9A.2, Y42H9AR.1, Y42H9AR.2, Y43B11AL.1, Y43D4A.5, Y43F4A.4, Y43F8B.10, Y43F8B.13, Y43F8B.18, Y43F8B.20, Y43F8B.23, Y43F8B.24, Y43F8B.29, Y43F8B.7, Y43F8C.3, Y43F8C.6, Y43F8C.9, Y43H11AL.1, Y44A6C.2, Y44A6D.3,
Y44A6D.5, Y44A6D.6, Y45F10A.7, Y45F10B.13, Y45F10D.14, Y45F10D.15, Y45F10D.16, Y45F10D.2, Y45F10D.6, Y45F3A.8, Y45G12C.10, Y45G12C.11, Y45G12C.16, Y45G5AL.1, Y45G5AM.5, Y45G5AM.6, Y46B2A.3, Y46C8AL.11, Y46D2A.1, Y46D2A.3, Y46E12A.2, Y46E12A.5, Y46G5A.18, Y46G5A.22, Y46G5A.36,
Y46G5A.39, Y47A7.2, Y47C4A.1, Y47D3A.20, Y47D3A.21, Y47D3A.32, Y47D3B.3, Y47D7A.11, Y47D7A.13, Y47D7A.2, Y47D7A.7, Y47G6A.14, Y47G6A.26, Y47G6A.32, Y47G6A.5, Y47G6A.7, Y47H9C.1, Y48A5A.3, Y48B6A.10, Y48B6A.5, Y48D7A.1, Y48E1B.3, Y48E1C.1, Y48G1BL.6, Y48G1BL.7,
Y48G1C.11, Y48G1C.6, Y48G8AR.2, Y48G9A.11, Y49A3A.4, Y49E10.16, Y49E10.18, Y49E10.25, Y49E10.27, Y49E10.29, Y49F6B.14, Y49F6B.9, Y49F6C.7, Y49G5A.1, Y4C6B.3, Y50C1A.2, Y50D4A.3, Y50D4A.5, Y50D4B.2, Y50D4C.2, Y50D4C.6, Y50D7A.10, Y50D7A.13, Y50E8A.1, Y50E8A.10,
Y51A2A.12, Y51A2B.16, Y51A2B.2, Y51A2D.18, Y51H4A.16, Y51H4A.23, Y51H4A.5, Y51H7C.10, Y51H7C.3, Y51H7C.8, Y51H7C.9, Y52B11A.19, Y52B11A.20, Y52B11A.3, Y52B11A.8, Y52D5A.2, Y52E8A.6, Y53C12A.10, Y53C12A.11, Y53C12A.3, Y53C12B.7, Y53F4B.10, Y53F4B.23, Y53F4B.27, Y53F4B.36,
Y53F4B.39, Y53F4B.62, Y53G8AR.9, Y53G8B.2, Y53H1A.7, Y54E10A.17, Y54E10BL.3, Y54E2A.10, Y54E2A.5, Y54E2A.7, Y54E5A.8, Y54F10AM.6, Y54F10AR.1, Y54F10AR.2, Y54F10BM.12, Y54F10BM.3, Y54F10BM.6, Y54G2A.10, Y54G2A.12, Y54G2A.18, Y54G2A.26, Y54G2A.32, Y54G2A.38, Y54G2A.48, Y54G2A.50,
Y54G2A.57, Y54G9A.5, Y54H5A.2, Y55B1AR.2, Y55B1AR.4, Y55D5A.2, Y55D5A.3, Y55F3AM.5, Y55F3AM.9, Y55F3AR.2, Y55F3BR.11, Y56A3A.33, Y57A10A.31, Y57A10A.8, Y57A10B.7, Y57E12AL.2, Y57E12B.10, Y57G11A.5, Y57G11B.2, Y57G11B.3, Y57G11B.5, Y57G11C.1131, Y57G11C.1142, Y57G11C.18, Y57G11C.20,
Y57G11C.23, Y57G11C.31, Y57G11C.33, Y57G11C.38, Y57G11C.40, Y57G11C.43, Y57G11C.5, Y57G7A.1, Y57G7A.2, Y57G7A.8, Y58A7A.1, Y59A8B.26, Y59C2A.2, Y59E1B.2, Y59E9AL.36, Y59E9AR.1, Y59H11AM.1, Y59H11AR.4, Y5F2A.3, Y60A3A.19, Y60A9.1, Y60A9.3, Y60C6A.2, Y61A9LA.7, Y62F5A.9,
Y62H9A.1, Y62H9A.10, Y62H9A.14, Y62H9A.8, Y62H9A.9, Y64G10A.10, Y64G10A.2, Y65A5A.1, Y65A5A.2, Y65B4A.7, Y65B4A.9, Y65B4BR.1, Y66A7A.9, Y66C5A.1, Y66D12A.1, Y66D12A.13, Y66D12A.16, Y66D12A.19, Y66D12A.21, Y66D12A.24, Y66D12A.30, Y66H1A.5, Y67A10A.2, Y67D2.2, Y67D8B.1,
Y67D8C.4, Y68A4B.3, Y69A2AL.2, Y69A2AR.1, Y69A2AR.19, Y69E1A.5, Y69E1A.8, Y69F12A.1, Y69H2.1, Y69H2.10, Y69H2.15, Y69H2.9, Y6B3B.3, Y6D1A.1, Y6D1A.2, Y6E2A.10, Y6G8.16, Y6G8.6, Y6G8.9, Y70C5A.2, Y70C5A.4, Y70C5B.1, Y70C5C.1, Y71A12B.12, Y71A12B.15,
Y71A12B.23, Y71A12B.24, Y71A12C.2, Y71F9AL.9, Y71F9AR.4, Y71F9B.1, Y71F9B.14, Y71G12B.2, Y71G12B.3, Y71G12B.31, Y71G12B.32, Y71G12B.38, Y71G12B.7, Y71H2AM.14, Y72A10A.1, Y73B3A.10, Y73B3A.11, Y73B3A.18, Y73B3A.4, Y73B3A.8, Y73B3A.9, Y73B3B.1, Y73B6A.2, Y73B6A.3, Y73B6BL.20,
Y73B6BL.22, Y73B6BL.23, Y73B6BL.31, Y73B6BL.37, Y73C8B.1, Y73C8C.3, Y73C8C.8, Y73E7A.3, Y73E7A.8, Y73F8A.10, Y73F8A.1159, Y73F8A.13, Y73F8A.15, Y73F8A.22, Y73F8A.23, Y73F8A.32, Y73F8A.33, Y73F8A.35, Y75B12B.10, Y75B12B.8, Y75B7AR.1, Y75B8A.13, Y75B8A.18, Y75B8A.19, Y75B8A.28,
Y75B8A.31, Y75B8A.33, Y75B8A.34, Y75B8A.39, Y75B8A.44, Y75B8A.6, Y76A2B.4, Y76B12C.6, Y76B12C.9, Y77E11A.16, Y77E11A.3, Y77E11A.7, Y79H2A.3, Y7A5A.1, Y7A5A.13, Y7A5A.3, Y7A5A.7, Y80D3A.16, Y80D4G.1, Y81B9A.4, Y81G3A.1, Y81G3A.2, Y82E9BL.1, Y82E9BL.12, Y82E9BL.18,
Y82E9BL.2, Y82E9BL.5, Y82E9BR.10, Y82E9BR.5, Y87G2A.13, Y87G2A.2, Y87G2A.25, Y92H12A.2, Y92H12A.3, Y92H12BL.4, Y92H12BL.5, Y92H12BR.4, Y94H6A.10, Y94H6A.12, Y94H6A.2, Y95B8A.4, Y95B8A.6, Y97E10C.1, Y9C9A.13, Y9C9A.16, Y9C9A.17, Y9C9A.5, Y9C9A.8, Y9D1A.1, ykt-6,
ymel-1, yop-1, zag-1, ZC13.10, ZC132.9, ZC15.10, ZC178.1, ZC190.5, ZC196.8, ZC196.9, ZC204.12, ZC21.8, ZC239.13, ZC239.15, ZC239.2, ZC239.20, ZC239.21, ZC247.1, ZC262.1, ZC334.7, ZC373.3, ZC374.2, ZC376.8, ZC404.16, ZC404.7,
ZC412.8, ZC434.9, ZC443.2, ZC443.4, ZC443.7, ZC449.2, ZC455.1, ZC477.4, ZC487.1, ZC513.14, ZC581.10, ZC581.3, ZC84.7, zeel-1, zen-4, zfh-2, zfp-3, zgpa-1, zhit-2, zhit-3, zhp-4, zig-1, zig-12, zig-2, zig-4,
zig-5, zig-7, zig-8, zip-1, zip-12, zip-5, zip-6, zipt-16, zipt-2.2, ZK1010.5, ZK1010.6, ZK1025.3, ZK105.1, ZK105.11, ZK105.6, ZK1053.4, ZK1053.7, ZK1055.2, ZK1055.7, ZK1058.3, ZK1086.3, ZK1098.11, ZK1098.12, ZK1098.2, ZK1098.6,
ZK1098.9, ZK1127.5, ZK1128.7, ZK1193.3, ZK1193.4, ZK1225.5, ZK1240.1, ZK1240.11, ZK1240.2, ZK1240.5, ZK1240.6, ZK1240.8, ZK1240.9, ZK1248.11, ZK1307.9, ZK131.11, ZK1320.13, ZK1320.3, ZK1321.1, ZK177.11, ZK177.9, ZK180.5, ZK180.8, ZK185.1, ZK185.2,
ZK185.4, ZK218.7, ZK228.3, ZK285.2, ZK287.1, ZK287.9, ZK353.10, ZK354.2, ZK354.3, ZK354.7, ZK354.9, ZK380.4, ZK380.5, ZK418.11, ZK418.5, ZK430.5, ZK470.14, ZK484.6, ZK484.7, ZK507.1, ZK507.3, ZK512.4, ZK512.8, ZK546.2, ZK546.7,
ZK550.6, ZK563.7, ZK593.2, ZK596.2, ZK6.6, ZK6.8, ZK616.1, ZK616.2, ZK632.10, ZK637.12, ZK637.4, ZK643.7, ZK666.15, ZK666.2, ZK666.4, ZK666.8, ZK673.11, ZK673.4, ZK688.11, ZK688.12, ZK688.7, ZK697.8, ZK742.3, ZK783.5, ZK783.7,
ZK792.5, ZK792.7, ZK813.1, ZK813.2, ZK813.6, ZK822.10, ZK84.2, ZK849.6, ZK856.7, ZK858.2, ZK858.8, ZK892.3, ZK896.4, ZK897.10, ZK899.1, ZK909.7, ZK938.10, ZK945.4, ZK945.7, ZK945.8, ZK993.2, zmp-5, ztf-11, ztf-14, ztf-18,
ztf-23, ztf-26, ztf-28, ztf-30, ztf-6, ztf-7, zwl-1, zyx-1
